MP:0008181 increased marginal zone B cell number
Mus musculus, Enrichr library MGI Mammalian Phenotype 2017

Set type: genes associated with a phenotype

Genes (28):
Fas, Prkcd, Cr2, Irf8, Fli1, Bcl3, Cyld, Igh-J, Slc25a28, Dlk1, Ighm, Sh3bp2, Birc3, Siglec1, Tnfrsf13b, Tbrg1, Eps15, Cd72, Tlr8, Rnf10, Aire, Nfkbib, Adpgk, Apoe, Cd79b,
Kdelr1, Ptprj, Tlr7
